# axonal transport of mitochondrion

Organism: Sus scrofa
Source: Gene Ontology annotations
Aspect: biological process
Evidence codes: IBA biological aspect of ancestor; IEA electronic annotation; ISS sequence or structural similarity

The directed movement of mitochondria along microtubules in nerve cell axons.

Genes annotated directly (5):
- HDAC6 (histone deacetylase 6): involved in, IEA
- HIF1A (hypoxia inducible factor 1 subunit alpha): involved in, IEA
- HSBP1 (heat shock factor binding protein 1): involved in, IEA
- NEFL (neurofilament light chain): involved in, IEA; ISS
- SPAST (spastin): involved in, ISS

Genes annotated directly: involved in, IBA (4):
- ARMCX2 (armadillo repeat containing X-linked 2)
- ARMCX3 (armadillo repeat containing X-linked 3)
- LOC100520992 (protein ARMCX6)
- SYBU (syntabulin)

Further genes annotated to more specific terms (4):
- ACTR10 (actin related protein 10)
- KIFC2 (kinesin family member C2)
- KIF5B (kinesin family member 5B)
- KIF5C (kinesin family member 5C)

Identifier: GO:0019896
Synonyms: axon transport of mitochondria
Parent terms: is a mitochondrion transport along microtubule; is a axonal transport
Child terms with annotated genes: anterograde axonal transport of mitochondrion (3); retrograde axonal transport of mitochondrion (1)
